Cyclin-dependent kinase 2 (CDK2)
Therapeutic Target Database, clinical trial target

Gene: CDK2
Synonyms: Sin3 associated polypeptide; SIN3-associated protein; P33 protein kinase; Cell division protein kinase 2; CDKN2
Class: Kinase
EC number: EC 2.7.11.22
Function: Phosphorylates CTNNB1, USP37, p53/TP53, NPM1, CDK7, RB1, BRCA2, MYC, NPAT, EZH2. Triggers duplication of centrosomes and DNA. Acts at the G1-S transition to promote the E2F transcriptional program and the initiation of DNA synthesis, and modulates G2 progression; controls the timing of entry into mitosis/meiosis by controlling the subsequent activation of cyclin B/CDK1 by phosphorylation, and coordinates the activation of cyclin B/CDK1 at the centrosome and in the nucleus. Crucial role in orchestrating a fine balance between cellular proliferation, cell death, and DNA repair in human embryonic stem cells (hESCs). Activity of CDK2 is maximal during S phase and G2; activated by interaction with cyclin E during the early stages of DNA synthesis to permit G1-S transition, and subsequently activated by cyclin A2 (cyclin A1 in germ cells) during the late stages of DNA replication to drive the transition from S phase to mitosis, the G2 phase. EZH2 phosphorylation promotes H3K27me3 maintenance and epigenetic gene silencing. Phosphorylates CABLES1. Cyclin E/CDK2 prevents oxidative stress-mediated Ras-induced senescence by phosphorylating MYC. Involved in G1-S phase DNA damage checkpoint that prevents cells with damaged DNA from initiating mitosis; regulates homologous recombination-dependent repair by phosphorylating BRCA2, this phosphorylation is low in S phase when recombination is active, but increases as cells progress towards mitosis. In response to DNA damage, double-strand break repair by homologous recombination a reduction of CDK2-mediated BRCA2 phosphorylation. Phosphorylation of RB1 disturbs its interaction with E2F1. NPM1 phosphorylation by cyclin E/CDK2 promotes its dissociates from unduplicated centrosomes, thus initiating centrosome duplication. Cyclin E/CDK2-mediated phosphorylation of NPAT at G1-S transition and until prophase stimulates the NPAT-mediated activation of histone gene transcription during S phase. Required for vitamin D-mediated growth inhibition by being itself inactivated. Involved in the nitric oxide- (NO) mediated signaling in a nitrosylation/activation-dependent manner. USP37 is activated by phosphorylation and thus triggers G1-S transition. CTNNB1 phosphorylation regulates insulin internalization. Phosphorylates FOXP3 and negatively regulates its transcriptional activity and protein stability. Phosphorylates CDK2AP2. Serine/threonine-protein kinase involved in the control of the cell cycle; essential for meiosis, but dispensable for mitosis.

Drugs by highest clinical status
Phase 2: PHA848125 (inhibitor); Ro 31-7453 (inhibitor); R-roscovitine (inhibitor)
Phase 1/2: TG02 (modulator); NUV-422
Phase 1: AZD-5438 (modulator); AT7519 (inhibitor); PF-07104091; CYC065 (inhibitor); AG-024322 (inhibitor); PHA-793887 (inhibitor); SNS-032 (inhibitor); RGT-419B; FN-1501; RGB-286638 (inhibitor)
Patented: Fluorinated compound 1 (inhibitor); 4-amino-3,5-di-substituted-thiazole derivative 1 (inhibitor); Indole-based analog 11 (inhibitor); N-(pyridin-2-yl)pyridine methylsulfone derivative 1 (inhibitor); Palbociclib/ribociclib analog 1 (inhibitor); Alkyl sulfone derivative 1 (inhibitor); Aniline derivative 1 (inhibitor); 4-(thiazol-5-yl)-pyrimidine derivative 1 (inhibitor); N-phenyl-pyrimidin-4-amine derivative 1 (inhibitor); PMID26161698-Compound-25 (inhibitor); Diaryl amine derivative 1 (inhibitor); Flavopiridol analog 1 (inhibitor); Isosteric imidazolyl pyrimidine derivative 1 (inhibitor); N-(pyridin-2-yl)pyrimidin-4-amine derivative 2 (inhibitor); Pyrazolo-triazine derivative 2 (inhibitor); 1,5-di-substituted pyridine derivative 1 (inhibitor); 5-fluoro-N-(pyridin-2-yl)pyridin-2-amine derivative 1 (inhibitor); Pyrrolo[2,3-d]pyrimidine derivative 9 (inhibitor); Naphthyridine and isoquinoline derivative 1 (inhibitor); Nitrogen mustard derivative 1 (inhibitor); 4-(thiazol-5-yl)-pyrimidine derivative 2 (inhibitor); Diamidothiazole derivative 1 (inhibitor); Indole-based analog 13 (inhibitor); Pyrazolo[1,5-a]-1,3,5-triazine derivative 1 (inhibitor); Isoquinoline 1,3-dione derivative 1 (inhibitor); Roscovitine derivative 1 (inhibitor); PMID25991433-Compound-A1 (inhibitor); Oxazolyl methylthiothiazole derivative 1 (inhibitor)
Discontinued in Phase 3: SCH 727965 (inhibitor)
Discontinued in Phase 2: BAY 10-00394 (inhibitor)
Discontinued in Phase 1: R547 (inhibitor); ZK 304709 (inhibitor)
Preclinical: INOC-005 (inhibitor); L-751250 (inhibitor)
Terminated: Olomoucine (inhibitor); PD-0183812 (inhibitor)
Investigative: 4-[(6-chloropyrazin-2-yl)amino]benzenesulfonamide (inhibitor); PHENYLAMINOIMIDAZO(1,2-ALPHA)PYRIDINE (inhibitor); 6-CYCLOHEXYLMETHOXY-2-(3'-CHLOROANILINO) PURINE (inhibitor); BOHEMINE (inhibitor); N-phenyl-1H-pyrazole-3-carboxamide (inhibitor); 5-hydroxynaphthalene-1-sulfonamide (inhibitor); N-(4-sulfamoylphenyl)-1H-indazole-3-carboxamide (inhibitor); N-(3-METHYLBUT-2-EN-1-YL)-9H-PURIN-6-AMINE (inhibitor); 1-Amino-6-Cyclohex-3-Enylmethyloxypurine (inhibitor); Benzyl-(9-isopropyl-9H-purin-6-yl)-amine (inhibitor); N-(5-Cyclopropyl-1h-Pyrazol-3-Yl)Benzamide (inhibitor); TRIAZOLOPYRIMIDINE (inhibitor); 2-ANILINO-6-CYCLOHEXYLMETHOXYPURINE (inhibitor); SCH-546909 (inhibitor); PHA-690509 (inhibitor); 4-(2,4-Dimethyl-Thiazol-5-Yl)-Pyrimidin-2-Ylamine (inhibitor); VER-54505 (inhibitor); 2-Amino-6-Chloropyrazine (inhibitor); 6-cyclohexylmethyloxy-2-(4'-hydroxyanilino)purine (inhibitor); 6-(Cyclohex-3-enylmethoxy)-9H-purin-2-ylamine (inhibitor); (2'Z,3'E)-5-Chloro-5'-chloro-indirubin-3'-oxime (inhibitor); 6-Cyclohexylmethoxy-pyrimidine-2,4,5-triamine (inhibitor); (2'Z,3'E)-5-Chloro-5'-methyl-indirubin-3'-oxime (inhibitor); 6-(3-Methyl-benzyloxy)-9H-purin-2-ylamine (inhibitor); (2'Z,3'E)-5-Fluoro-5'-methoxy-indirubin-3'-oxime (inhibitor); JNJ-7706621 (inhibitor); GW-8510 (inhibitor); BMS-265246 (inhibitor); (2'Z,3'E)-5-Fluoro-5'-fluoro-indirubin-3'-oxime (inhibitor); (2'Z,3'E)-5-Fluoro-5'-chloro-indirubin-3'-oxime (inhibitor); RESCOVITINE (inhibitor); Cdk4 inhibitor III (inhibitor); 6-(3-Amino-benzyloxy)-9H-purin-2-ylamine (inhibitor); (2'Z,3'E)-5-Chloro-5'-fluoro-indirubin-3'-oxime (inhibitor); 2-((3,5-diamino-1H-pyrazol-4-yl)diazenyl)phenol (inhibitor); 5-nitroindirubin-3'-oxime (inhibitor); (2'Z,3'E)-5-Nitro-5'-methyl-indirubin-3'-oxime (inhibitor); (2'Z,3'E)-5-Nitro-5'-chloro-indirubin-3'-oxime (inhibitor); (2'Z,3'E)-5-Fluoro-5'-hydroxy-indirubin-3'-oxime (inhibitor); (2'Z,3'E)-5-Chloro-5'-hydroxy-indirubin-3'-oxime (inhibitor); 4-[3-Hydroxyanilino]-6,7-Dimethoxyquinazoline (inhibitor); (2'Z,3'E)-5-Nitro-5'-fluoro-indirubin-3'-oxime (inhibitor); (2'Z,3'E)-5-Nitro-5'-methoxy-indirubin-3'-oxime (inhibitor); Oxindole 95 (inhibitor); CVT-313 (inhibitor); 6-O-Cyclohexylmethyl Guanine (inhibitor); NU-6027 (inhibitor); NSC-625987 (inhibitor); (2'Z,3'E)-5-Fluoro-5'-methyl-indirubin-3'-oxime (inhibitor); (2'Z,3'E)-5-Nitro-5'-hydroxy-indirubin-3'-oxime (inhibitor); aloisine (inhibitor); MERIOLIN 8 (inhibitor); PYRAZOLOPYRIDAZINE 1 (inhibitor); Purvalanol A (inhibitor); Cdk1/2 inhibitor III (inhibitor); MERIOLIN 1 (inhibitor); MERIOLIN 4 (inhibitor); Lysine Nz-Carboxylic Acid (inhibitor); MERIOLIN 6 (inhibitor); K00024 (inhibitor)
Investigative: 10Z-Hymenialdisine (inhibitor); aminopurvalanol A (inhibitor); 9-Nitropaullone (inhibitor); MERIOLIN 5 (inhibitor); SU9516 (inhibitor); PYRAZOLOPYRIDAZINE 2 (inhibitor); MERIOLIN 3 (inhibitor); MERIOLIN 2 (inhibitor); PMID18986805C9b (inhibitor); 3-((3,5-diamino-1H-pyrazol-4-yl)diazenyl)phenol (inhibitor); Indirubin-5-sulfonate (inhibitor); N-(4-amino-5-cyano-6-phenylpyridin-2-yl)acetamide (inhibitor); NU-6102 (inhibitor); PF-228 (inhibitor); aloisine A (inhibitor); NU6140 (inhibitor); BX-912 (inhibitor); BX-795 (inhibitor); PMID19115845C89S (inhibitor); Indirubin-3'-monoxime (inhibitor); Double Oxidized Cysteine (inhibitor); 3-(indole-3-yl)-4-phenyl-1H-pyrrole-2,5-dione (inhibitor); BMS-536924 (inhibitor); 3,4-di-(4-methoxyphenyl)-1H-pyrrole-2,5-dione (inhibitor); 3,4-diphenyl-1H-pyrrole-2,5-dione (inhibitor); 3-(4-methoxyphenyl)-4-phenyl-1H-pyrrole-2,5-dione (inhibitor); 4-[(3,5-diamino-1H-pyrazol-4-yl)diazenyl]phenol (inhibitor)
